Set: Apical_hook
Species: Homo sapiens
Database: Enrichr library Jensen TISSUES
Set type: genes or proteins expressed in a tissue or cell type
Resource: http://tissues.jensenlab.org/

Genes (11):
- ACSL1 (acyl-CoA synthetase long chain family member 1)
- ACSL4 (acyl-CoA synthetase long chain family member 4)
- ACSL5 (acyl-CoA synthetase long chain family member 5)
- ACSL6 (acyl-CoA synthetase long chain family member 6)
- AGO1 (argonaute RISC component 1)
- CRY1 (cryptochrome circadian regulator 1)
- DUSP8 (dual specificity phosphatase 8)
- FABP9 (fatty acid binding protein 9)
- HYLS1 (HYLS1 centriolar and ciliogenesis associated)
- PRH1 (proline rich protein HaeIII subfamily 1)
- PRH2 (proline rich protein HaeIII subfamily 2)
